# dioxygenase activity

Organism: Xenopus laevis
Source: Gene Ontology annotations
Aspect: molecular function
Evidence codes: IEA electronic annotation

Catalysis of the incorporation of both atoms of molecular oxygen (O2) into the substrate.

Genes annotated directly (1):
- alkbh3.L (alkB homolog 3, alpha-ketoglutarate-dependent dioxygenase L homeolog): enables, IEA

Further genes annotated to more specific terms (81):
- adi1.L (acireductone dioxygenase 1 L homeolog)
- ado.L (2-aminoethanethiol (cysteamine) dioxygenase L homeolog)
- ado.S (2-aminoethanethiol (cysteamine) dioxygenase S homeolog)
- alkbh1.L (alkB homolog 1, histone H2A dioxygenase L homeolog)
- alkbh2.L (alkB homolog 2, alpha-ketoglutarate-dependent dioxygenase L homeolog)
- alkbh5.L (alkB homolog 5, RNA demethylase L homeolog)
- alkbh6.L (alkB homolog 6 L homeolog)
- alox12b.S (arachidonate 12-lipoxygenase, 12R type S homeolog)
- alox5.L (arachidonate 5-lipoxygenase L homeolog)
- asph.L (aspartate beta-hydroxylase L homeolog)
- bbox1.S (butyrobetaine (gamma), 2-oxoglutarate dioxygenase (gamma-butyrobetaine hydroxylase) 1 S homeolog)
- bco1.L (beta-carotene oxygenase 1 L homeolog)
- bco2.L (beta-carotene oxygenase 2 L homeolog)
- bco2l.L (beta-carotene oxygenase 2 like L homeologue)
- cdo1.L (cysteine dioxygenase type 1 L homeolog)
- cdo1.S (cysteine dioxygenase type 1 S homeolog)
- egln1.S (egl-9 family hypoxia-inducible factor 1 S homeolog)
- egln2.L (egl-9 family hypoxia-inducible factor 2 L homeolog)
- egln3.L (egl-9 family hypoxia-inducible factor 3 L homeolog)
- egln3.S (egl-9 family hypoxia-inducible factor 3 S homeolog)
- ethe1.L (ethylmalonic encephalopathy 1 L homeolog)
- fto.L (FTO alpha-ketoglutarate dependent dioxygenase L homeolog)
- haao.L (3-hydroxyanthranilate 3,4-dioxygenase L homeolog)
- hgd.L (homogentisate 1,2-dioxygenase L homeolog)
- hpd-like.2.L (4-hydroxyphenylpyruvate dioxygenase like gene 2 L homeolog)
- hpd.L (4-hydroxyphenylpyruvate dioxygenase L homeolog)
- hpdl.S (4-hydroxyphenylpyruvate dioxygenase like S homeolog)
- ido2.L (indoleamine 2,3-dioxygenase 2 L homeolog)
- jmjd4.L (jumonji domain containing 4 L homeolog)
- jmjd6.L (jumonji domain containing 6 L homeolog)
- jmjd6.S (jumonji domain containing 6 S homeolog)
- jmjd7.S (jumonji domain containing 7 S homeolog)
- kdm1a.L (lysine (K)-specific demethylase 1A L homeolog)
- kdm2a.L (lysine (K)-specific demethylase 2A L homeolog)
- kdm2b.L (lysine (K)-specific demethylase 2B L homeolog)
- kdm3a.L (lysine (K)-specific demethylase 3A L homeolog)
- kdm3a.S (lysine (K)-specific demethylase 3A S homeolog)
- kdm3b.L (lysine (K)-specific demethylase 3B L homeolog)
- kdm3b.S (lysine (K)-specific demethylase 3B S homeolog)
- kdm4a.L (lysine (K)-specific demethylase 4A L homeolog)
- kdm4a.S (lysine (K)-specific demethylase 4A S homeolog)
- kdm4c.L (lysine (K)-specific demethylase 4C L homeolog)
- kdm4c.S (lysine (K)-specific demethylase 4C S homeolog)
- kdm5a.L (lysine demethylase 5A L homeolog)
- kdm5b.S (lysine demethylase 5B S homeolog)
- kdm5c.L (lysine demethylase 5C L homeolog)
- kdm5c.S (lysine demethylase 5C S homeolog)
- kdm6a.S (lysine demethylase 6A S homeolog)
- kdm6b.L (lysine (K)-specific demethylase 6B L homeolog)
- kdm6b.S (lysine (K)-specific demethylase 6B S homeolog)
- ogfod1.L (2-oxoglutarate and iron dependent oxygenase domain containing 1 L homeolog)
- p3h1.L (prolyl 3-hydroxylase 1 L homeolog)
- p3h2.L (prolyl 3-hydroxylase 2 L homeolog)
- p3h2.S (prolyl 3-hydroxylase 2 S homeolog)
- p3h3.S (prolyl 3-hydroxylase 3 S homeolog)
- p4ha1.L (prolyl 4-hydroxylase, alpha polypeptide 1 L homeolog)
- p4ha1.S (prolyl 4-hydroxylase, alpha polypeptide 1 S homeolog)
- p4ha2.L (prolyl 4-hydroxylase, alpha polypeptide 2 L homeolog)
- p4ha2.S (prolyl 4-hydroxylase, alpha polypeptide 2 S homeolog)
- p4htm.L (prolyl 4-hydroxylase, transmembrane (endoplasmic reticulum) L homeolog)
- p4htm.S (prolyl 4-hydroxylase, transmembrane (endoplasmic reticulum) S homeolog)
- phyh.L (phytanoyl-CoA 2-hydroxylase L homeolog)
- phyh.S (phytanoyl-CoA 2-hydroxylase S homeolog)
- pir.L (pirin L homeolog)
- plod1.L (procollagen-lysine, 2-oxoglutarate 5-dioxygenase 1 L homeolog)
- plod1.S (procollagen-lysine, 2-oxoglutarate 5-dioxygenase 1 S homeolog)
- plod2.L (procollagen-lysine, 2-oxoglutarate 5-dioxygenase 2 L homeolog)
- plod2.S (procollagen-lysine, 2-oxoglutarate 5-dioxygenase 2 S homeolog)
- plod3.L (procollagen-lysine, 2-oxoglutarate 5-dioxygenase 3 L homeolog)
- riox1.L (ribosomal oxygenase 1 L homeolog)
- riox2.L (ribosomal oxygenase 2 L homeolog)
- rpe65.L (retinal pigment epithelium-specific protein 65kDa L homeolog)
- rpe65.S (retinal pigment epithelium-specific protein 65kDa S homeolog)
- tdo2.L (tryptophan 2,3-dioxygenase L homeolog)
- tet2.L (tet methylcytosine dioxygenase 2 L homeolog)
- tet2.S (tet methylcytosine dioxygenase 2 S homeolog)
- tet3.L (tet methylcytosine dioxygenase 3 L homeolog)
- tet3.S (tet methylcytosine dioxygenase 3 S homeolog)
- tmlhe.L (trimethyllysine hydroxylase, epsilon L homeolog)
- tmlhe.S (trimethyllysine hydroxylase, epsilon S homeolog)
- tyw5.L (tRNA-yW synthesizing protein 5 L homeolog)

Identifier: GO:0051213
Parent terms: is a oxidoreductase activity
Child terms with annotated genes: oxidoreductase activity, acting on single donors with incorporation of molecular oxygen, incorporation of two atoms of oxygen (21); 2-oxoglutarate-dependent dioxygenase activity (61)
